Gene set: bindings
Species: Homo sapiens
Database: Harmonizome dataset GeneRIF Biological Term Annotations
Set type: biological term
Association: gene-biological term associations from literature-supported statements describing functions of genes
Measurement: association by literature curation

Genes (9):
- HAMP (hepcidin antimicrobial peptide)
- HBG1 (hemoglobin subunit gamma 1)
- HSF1 (heat shock transcription factor 1)
- ICAM1 (intercellular adhesion molecule 1)
- ITGB1 (integrin subunit beta 1)
- ITGB2 (integrin subunit beta 2)
- POU2F1 (POU class 2 homeobox 1)
- RALBP1 (ralA binding protein 1)
- REPS2 (RALBP1 associated Eps domain containing 2)
